Segmentation syndrome 1
Homo sapiens, Enrichr library Rare Diseases AutoRIF Gene Lists

Set type: genes associated with a disease
Resource: https://amp.pharm.mssm.edu/geneshot/

Genes (72):
- ACD (ACD shelterin complex subunit and telomerase recruitment factor)
- ADA (adenosine deaminase)
- ANG (angiogenin)
- APC (APC regulator of Wnt signaling pathway)
- C2 (complement C2)
- C3 (complement C3)
- C5 (complement C5)
- C6 (complement C6)
- C9orf72 (C9orf72-SMCR8 complex subunit)
- CA1 (carbonic anhydrase 1)
- CA3 (carbonic anhydrase 3)
- CA4 (carbonic anhydrase 4)
- CBLC (Cbl proto-oncogene C)
- CBLIF (cobalamin binding intrinsic factor)
- CBS (cystathionine beta-synthase)
- CFD (complement factor D)
- COIL (coilin)
- CPE (carboxypeptidase E)
- CRKL (CRK like proto-oncogene, adaptor protein)
- CYP26A1 (cytochrome P450 family 26 subfamily A member 1)
- CYP26B1 (cytochrome P450 family 26 subfamily B member 1)
- DAO (D-amino acid oxidase)
- DLL3 (delta like canonical Notch ligand 3)
- ENAH (ENAH actin regulator)
- FAS (Fas cell surface death receptor)
- FLNB (filamin B)
- GAST (gastrin)
- GDF1 (growth differentiation factor 1)
- GDF3 (growth differentiation factor 3)
- GDF6 (growth differentiation factor 6)
- GRN (granulin precursor)
- HMOX1 (heme oxygenase 1)
- JAG1 (jagged canonical Notch ligand 1)
- KRT5 (keratin 5)
- LMNA (lamin A/C)
- LMX1B (LIM homeobox transcription factor 1 beta)
- LRRC4 (leucine rich repeat containing 4)
- MAF (MAF bZIP transcription factor)
- MAFB (MAF bZIP transcription factor B)
- MAPT (microtubule associated protein tau)
- MCC (MCC regulator of Wnt signaling pathway)
- MEOX1 (mesenchyme homeobox 1)
- MMACHC (metabolism of cobalamin associated C)
- MNX1 (motor neuron and pancreas homeobox 1)
- MOK (MOK protein kinase)
- MSX2 (msh homeobox 2)
- NF1 (neurofibromin 1)
- NOTCH2 (notch receptor 2)
- NPHS1 (NPHS1 adhesion molecule, nephrin)
- NPHS2 (NPHS2 stomatin family member, podocin)
- PAX1 (paired box 1)
- PIP (prolactin induced protein)
- PLK4 (polo like kinase 4)
- POLR1D (RNA polymerase I and III subunit D)
- PPARG (peroxisome proliferator activated receptor gamma)
- PRKN (parkin RBR E3 ubiquitin protein ligase)
- PRL (prolactin)
- PSD (pleckstrin and Sec7 domain containing)
- ROR2 (ROR family WNT receptor 2)
- SCD (stearoyl-CoA desaturase)
- SCT (secretin)
- SH3BGR (SH3 domain binding glutamate rich protein)
- SHH (sonic hedgehog signaling molecule)
- SOX13 (SRY-box transcription factor 13)
- TBX1 (T-box transcription factor 1)
- TBX6 (T-box transcription factor 6)
- TCF21 (transcription factor 21)
- TP63 (tumor protein p63)
- VIP (vasoactive intestinal peptide)
- VPS13A (vacuolar protein sorting 13 homolog A)
- WIF1 (Wnt inhibitory factor 1)
- WNT5A (Wnt family member 5A)
